# farmer's lung

Organism: Homo sapiens
Source: Alliance of Genome Resources disease annotations
Evidence codes: IAGP association of genotype and phenotype; IDA direct assay; IEP expression pattern

An extrinsic allergic alveolitis which is induced by the inhalation of spores (Aspergillus sp and thermophilic actinomycetes) in dust from moldy hay or straw. It is characterized by sudden onset, fever, cough, expectoration, and breathlessness.

Associated genes (1):
- TNF (tumor necrosis factor): marker, IEP PMID:8466130 | implicated, IDA PMID:11179110; IAGP PMID:11179110

Identifier: DOID:14453
Synonyms: farmer's lungs; farmer lung; farmers lung
Parent terms: is a extrinsic allergic alveolitis; is a Agricultural Workers' Diseases
